HP_ABNORMAL_MEMORY_CD8_T_CELL_PROPORTION
Homo sapiens, MSigDB 2026.2.Hs, Human Phenotype Ontology

Abnormal memory CD8+ T cell proportion. Abnormal increase or decrease of the memory CD8+ T cell subpopulation, commonly characterized as CD45RA-, CD45RO+, or CD27-, measured as percentage of total CD8+ T cells in the blood, compared to a reference range for a given sex and age-group. [PMID:20146720, PMID:28481945]

Exact source: HP:0410380

Members (8):
- IKZF2 (IKAROS family zinc finger 2)
- IL27RA (interleukin 27 receptor subunit alpha)
- IRF1 (interferon regulatory factor 1)
- IRF4 (interferon regulatory factor 4)
- ITPR3 (inositol 1,4,5-trisphosphate receptor type 3)
- PIK3CG (phosphatidylinositol-4,5-bisphosphate 3-kinase catalytic subunit gamma)
- SASH3 (SAM and SH3 domain containing 3)
- TCF3 (transcription factor 3)
